GO term: detoxification of zinc ion
Species: Homo sapiens
Database: Gene Ontology annotations
Description: Any process that reduces or removes the toxicity of zinc ion. These include transport of zinc away from sensitive areas and to compartments or complexes whose purpose is sequestration of zinc ion.
Identifier: GO:0010312
Parent terms: is a detoxification of inorganic compound; part of stress response to zinc ion
Aspect: biological process
Evidence codes: IBA biological aspect of ancestor

Genes annotated directly (2):
- SLC30A1 (solute carrier family 30 member 1): involved in, IBA
- SLC30A10 (solute carrier family 30 member 10): involved in, IBA
